negative regulation of T cell activation
Homo sapiens, miEAA, miRPathDB GO Biological process mature

microRNAs (7):
hsa-miR-106a-5p, hsa-miR-1179, hsa-miR-153-3p, hsa-miR-21-5p, hsa-miR-3191-5p, hsa-miR-503-3p, hsa-miR-605-3p
